# MHC class II protein binding, via antigen binding groove

Organism: Mus musculus
Source: Gene Ontology annotations
Aspect: molecular function
Evidence codes: IEA electronic annotation; ISO sequence orthology

Binding to the antigen binding groove of major histocompatibility complex class II molecules.

Genes annotated directly (1):
- Cd74 (CD74 antigen (invariant polypeptide of major histocompatibility complex, class II antigen-associated)): enables, IEA; ISO

Identifier: GO:0042658
Synonyms: major histocompatibility complex class II protein binding, via antigen binding groove
Parent terms: is a MHC class II protein binding; part of MHC class II protein complex binding
